# larval optic anlage

Organism: Drosophila melanogaster
Source: FlyBase phenotype annotations (phenotypic class, or the anatomical structure affected)

An anlage that is a precursor of some part of the adult optic lobe in the larva. It develops from the embryonic optic lobe primordium.

Genes whose perturbation gives this phenotype (4):
- aPKC (atypical protein kinase C): aPKC<as4> (drug conditional) PMID:30635282
- E2f1 (E2F transcription factor 1): E2f1<rM729> (somatic clone) PMID:23407946
- mnb (minibrain): mnb<4> PMID:7857639; mnb<1> PMID:7857639; mnb<2> PMID:7857639; 1 more
- PCNA (Proliferating cell nuclear antigen): PCNA<EY09082> (somatic clone) PMID:23407946

Further genes annotated to more specific terms (20):
- asp (abnormal spindle)
- Delta (delta)
- disco (disconnected)
- diva (divagari)
- dock (dreadlocks)
- eya (eyes absent)
- hh (hedgehog)
- l(3)mbt (lethal (3) malignant brain tumor)
- N (Notch)
- not (non-stop)
- numb (numb)
- Optix (optix)
- Pcl (Polycomblike)
- RPA2 (Replication protein A2)
- RPA3 (Replication protein A3)
- shg (shotgun)
- sli (slit)
- Smox (Smad on X)
- Su(H) (Suppressor of Hairless)
- Treh (Trehalase)

Identifier: FBbt:00007676
Parent terms: is a anlage; is a anterior ectoderm derivative; part of embryonic/larval optic lobe
Child terms with annotated genes: larval outer optic anlage (18); larval inner optic anlage (7); larval optic neuroblast (1)
